ZNF132 (zinc finger protein 132)
Homo sapiens, ChEA3 tissue library, urinary

Content: genes co-expressed with the factor in samples of this tissue

Co-expressed genes (300):
SLC39A9 ZNF248 DOCK1 TBC1D5 ATRN ZNF671 ZFP3 PCMTD2 AC124312.1 ZNF704 FBXL4 ZNF160 TP53BP1 ZBTB1 ZNF354C GTF2I PTPN13 MECOM CDC42BPB FRAS1 ZNF252P MLH3 TIA1 ZNF441 TSC1
DNAAF9 CMTR2 FREM1 ZNF41 LAMB1 AC004945.1 ZNF84 FAM111A SEL1L RP11-488L18.4 LNPEP ZFP62 TMEM245 TSPYL5 KIAA1217 FAT1 CARMIL1 FAT4 SMAD4 PIK3C2A POLI ZNF808 SNX19 ZNF417 WDFY3
UTRN ZNF69 TBC1D9 ZNF12 ZNF776 MAML2 COL4A5 GTF2IP4 PTPN3 ATP9A ADD1 ZFP28 CTNND1 ZNF33B ZNF254 ZMYM2 RP11-255H23.2 SPTLC2 CASD1 ZNF75D TP53INP1 AP5M1 ZNF586 LONP2 DYNC1LI2
ZNF700 NUMA1 DSEL TRIM2 SPG11 BNIP3P26 PDGFRA THSD4 NOTCH2 TCF12 SUSD1 RBL2 ZNF418 EXOC4 UBE3B AKAP11 SOS2 PCDH18 ZNF415 SECISBP2L TMEM168 C6orf89 TEAD1 SDR42E1 ZNF510
TTC12 PBX1 NAPEPLD ARHGEF28 ZNF229 CD164 ARFGEF2 ZNF33A SLC35F5 VPS39 NEBL ERAP1 MAP3K1 OGA PCMTD1 ZNF214 ZDHHC21 SLC35E2B PTAR1 YAP1 ZBED5 ZNF211 COBLL1 ZNF189 ZNF627
ZNF658 THSD7A CTDSP2 PTPRG CLMN SESN3 H6PD SNX14 CD46 TRIP11 VPS41 MAPK10 SYTL2 ZNF484 CHD9 ZNF10 RALGPS1 RP11-183E9.2 RPL31P58 RAB11FIP1P1 ZBTB38 ZNF443 ZNF780B FLNB SCARB2
NBAS TJP1 BACE1 FRY RP11-835E18.4 PTPN21 ZC3H11A MINDY4 GPRASP1 NFAT5 OXR1 EVC TNS3 ZNF528 PCDHGB3 SHROOM2 KIAA0753 ERBB4 ZNF43 ADCY6 SPATA13 ATP10D BLTP1 RAB11FIP2 TMLHE
ZNF81 TTC3 INTS3 SOCS6 FP325331.1 PTPN14 HOMEZ UBR2 ZDHHC17 ANO6 PTBP3 FNDC3A FYCO1 TTC17 ZBTB44 CMTM4 OR52B5P ERMP1 CUL7 KHNYN MAN2A1 FAM20B RHOBTB3 MBTPS1 HYDIN2
LAMC1 PPP1R9A EXOC7 DGLUCY TMTC2 TBL1XR1 GLG1 RP4-620E11.4 INVS ZNF772 OR52H1 SPIN3 FRYL STON2 SYNE1 COG3 TMEM63A ZNF433 ZNF83 PEG3 LAMA2 PEX2 FZD4 CTD-2553L13.7 PKHD1
MARK3P1 PLXNB1 ATG2B BICRAL AC091813.2 STK32A ARB2A RP11-342L8.2 STX7 TNKS NCOA2 ZNF577 TANC1 MED23 NHS ZNF25 ANKRD50 AHNAK ELF5 FKBP9 CTC-470E21.1 LRRC37A16P ZNF559-ZNF177 ZNF91 TM9SF2
RCOR3 IFT80 ZNF304 CLCN5 RFX3 VWA8 VPS13C MTMR10 KIDINS220 PCM1 ADD3 ZNF572 EPM2AIP1 ZFYVE16 HMCN1 LHFPL3 RP11-712B9.6 ZNF623 PATJ EPG5 CTDSPL ZNF112 TMEM260 PPP1R3C ZNF880
QTRT1P1 NUDT4 PARP4 ITGA9 ZSCAN23 ZNF436 RP11-677M14.6 ENPP7P12 SH3BGRL2 ERMARD TRIM5 PJA2 DPPA2P1 BNIP3P22 PLA2R1 TOGARAM1 PIGN PDE10A CPED1 ZNF862 RABGAP1 MAP4K3 RDH10 SETX KLHL36
